# PMC6126969-NIHMS979612-supplement-7.xlsx-Tab 5 TbID -Biotin ERM proteo-Gene Name ETV5

Organism: Homo sapiens
Source: Enrichr library Rummagene transcription factors
Set type: gene sets mined from supplementary tables of open-access papers
Resource: https://rummagene.com/

Genes (812):
AAAS, ABCB7, ABCC1, ABCD3, ABHD11, ABHD12, ABHD6, ACAA1, ACBD5, ACOT4, ACSL3, ACSL4, ACVR1B, ADAM15, ADAM17, ADAMTS1, ADCY6, ADGRL2, AGPAT3, AHCTF1, AKAP1, AKAP8L, ALDH3A2, ALG1, ALG12,
ALG1L2, ALG2, ALG5, ALG9, AMFR, AMMECR1, ANGEL1, ANKLE2, ANO10, ANO6, ANO8, ANTXR1, AP4S1, APOL1, APOL2, ARFGAP3, ARHGAP1, ARHGAP11A, ARL6IP5, ARL6IP6, ARMCX3, ARMH3, ARV1, ASIC2, ASPH,
ASS1, ATAD3A, ATAD3B, ATAD3C, ATL1, ATL2, ATP13A1, ATP1A1, ATP1A2, ATP1A3, ATP2A2, ATP2A3, ATP2B1, ATP2B4, ATP2C2, ATP6V0A1, ATP6V0A2, ATP9B, AUP1, B3GALT6, BAX, BAZ1A, BCAP29, BCAP31, BET1,
BET1L, BLMH, BNIP1, BRD1, BRD8, C1QBP, C2CD2L, CALU, CAMLG, CAND2, CANT1, CANX, CARMIL3, CARS2, CASP14, CBX8, CCDC47, CCNT1, CCPG1, CDH2, CDK1, CDKAL1, CDON, CEMIP2, CENPN,
CERS1, CERS2, CERS6, CHCHD3, CHP1, CHPF, CISD1, CISD2, CKAP4, CLCC1, CLCN7, CLGN, CLIC4, CLMN, CLPP, CLPTM1, CLPTM1L, CMTM4, CNNM2, CNNM3, COA3, COL2A1, COLEC12, COLGALT1, COMTD1,
COPG1, COQ5, COQ6, CPLX1, CRTAP, CTAGE1, CTAGE15, CTAGE4, CTAGE6, CTAGE8, CTAGE9, CUL1, CXXC1, CYB5A, CYBA, CYP51A1, DAGLB, DCAF1, DCAF15, DCAKD, DDOST, DDRGK1, DDX19A, DDX21, DDX27,
DDX28, DDX50, DDX51, DDX54, DDX56, DECR2, DEGS1, DERL1, DERL2, DGKE, DHCR7, DHDDS, DHRS13, DHRS7, DHRS7B, DIPK1B, DMWD, DNAJB12, DNAJC1, DNAJC10, DNAJC16, DNAJC3, DNAJC6, DNM1L, DPM1,
DPY19L3, EI24, EIF2AK3, EIF2B3, ELAVL1, ELOVL1, ELOVL5, EMC1, EMC2, EMC3, EMC4, EMC7, EMC8, EMD, ENDOD1, ENTREP3, EPB41L4B, EPHB4, EPHB6, EPHX1, ERGIC3, ERLEC1, ERLIN1, ERLIN2, ERN1,
ERO1A, ERP44, ESYT1, EXD2, EXOSC8, FADS1, FADS2, FAM120B, FAM169A, FAM171B, FAM177A1, FAM8A1, FANCD2, FAR1, FBL, FBLL1, FER, FKBP7, FKBP8, FLG2, FLOT1, FLOT2, FLVCR1, FNDC3A, FOXRED1,
FTSJ3, FUCA2, FURIN, GALK1, GALNT1, GALNT2, GALNT7, GANAB, GATAD2A, GBA1, GDAP2, GET4, GGCX, GGT7, GHDC, GLCE, GNA11, GNL1, GOLGA4, GOLGA5, GORASP2, GOSR1, GOSR2, GPAA1, GPALPP1,
GPAT4, GPC6, GPHRA, GPHRB, GPKOW, GPN3, GPX8, GRAMD1A, GRAMD1B, GSAP, GTF3C2, GTPBP3, GTPBP4, GYG1, HACD2, HACD3, HERPUD1, HEXA, HIGD1A, HIP1R, HK2, HK3, HLA-DQB1, HLA-DQB2, HM13,
HMOX2, HP1BP3, HSD17B11, HSP90B1, HSP90B2P, HSPA13, HYOU1, ICMT, IDE, IDH1, IGF1R, IGF2R, IKBIP, IL17RA, IMMT, INTS12, INTS6, INTS7, IQGAP3, IRS1, ISG20L2, ITGA6, ITGAV, ITGB1, ITGB1BP1,
ITPR1, ITPR2, ITPR3, ITPRIP, ITPRIPL1, JPH1, KAT7, KCNB2, KDELR1, KDSR, KIAA0319L, KIAA1143, KLHL11, KPRP, KTN1, LAMB2, LAMC1, LBR, LCLAT1, LEMD3, LIFR, LIG3, LMAN2L, LMBRD2, LMF2,
LMNA, LMNB1, LMNB2, LNPEP, LRATD2, LRP1, LRPAP1, LRRC41, LRRC59, LRRC8A, LRRC8C, LRRC8D, LRRC8E, LYSMD3, LYZ, MACO1, MAGI3, MAGT1, MAN1A2, MAPRE2, MARK4, MAVS, MBOAT7, MCTS1, MED18,
MEPCE, MESD, METTL15, METTL15P1, MIA2, MIA3, MICAL2, MICOS13, MIEF1, MKS1, MLF2, MMGT1, MND1, MOCS3, MORC3, MOSPD2, MRI1, MRPL24, MRPL3, MRPL47, MRPS15, MRPS16, MRPS18B, MRPS21, MRPS22,
MRPS26, MRPS30, MRPS34, MT-ATP6, MTA1, MTA3, MTARC1, MTCH1, MTDH, MTERF4, MTG1, MTPAP, MTSS2, MTX1, MTX3, MXRA7, MYO1B, MYO5A, NAA10, NAT14, NCAPD2, NCAPH2, NCLN, NDC1, NDUFA12,
NDUFA9, NDUFS7, NENF, NETO2, NGDN, NGLY1, NIPSNAP1, NOC2L, NOC3L, NOM1, NOMO1, NOMO2, NOMO3, NOP14, NOP9, NPC1, NTMT1, NUCB2, NUMA1, NUP153, NUP155, NUP205, NUP210, NUP35, NUP50,
NUS1, OCIAD1, OPA1, ORC5, OS9, OSBP, OSBPL8, OXA1L, P3H1, P3H4, P4HB, PARP16, PCYOX1, PDE3B, PDHX, PDIA3, PDIA6, PDPK1, PDPK2P, PDXDC1, PDXDC2P, PDZD8, PELP1, PES1, PEX11B,
PGAM5, PGAP4, PGRMC1, PGRMC2, PHRF1, PI4K2B, PIGG, PIGK, PIGN, PIGO, PIGS, PIGT, PIGU, PISD, PKD2, PKMYT1, PLOD2, PLXNB2, PMVK, PNKP, PNPLA6, POM121, POM121B, POM121C, POMT1,
POP5, POR, PPAN, PPAN-P2RY11, PPT1, PRAF2, PRDX4, PREB, PRIM1, PRKCH, PRKCSH, PRKDC, PRPF31, PRR14, PRXL2A, PSEN2, PTDSS1, PTDSS2, PTPN1, PTPN2, PTPRU, PTRH2, PUS7, QRSL1, RAB11B,
RAB12, RAB14, RAB18, RAB1A, RAB21, RAB23, RAB24, RAB33B, RAB39A, RAB39B, RAB3B, RAB3C, RAB3D, RAB3GAP1, RAB3GAP2, RAB4B, RAB6A, RAB6B, RAB6C, RAB6D, RAB7A, RAB8A, RAB8B, RAB9A, RABL3,
RANBP6, RASEF, RB1, RCN1, RCN2, RDH11, RDH14, REEP2, REEP3, REEP4, REEP5, REEP6, RER1, RETREG2, RETREG3, REV3L, RFC2, RFC3, RFT1, RHBDF2, RIOK2, RMDN3, RMI1, RMP64, RNF121,
RNF141, RNF185, RNF5, RPL4, RPL5, RPL6, RPL7L1, RPN1, RPN2, RPS10, RPS11, RPS5, RPS6KB2, RPS7, RPUSD4, RRBP1, RRP12, RTN1, RTN3, RTN4, RUSF1, SAFB2, SAMD1, SAR1A, SAR1B,
SARM1, SBSN, SC5D, SCAF8, SCAMP2, SCAMP3, SCAMP4, SCAP, SCARB1, SCD, SCFD1, SCO1, SCYL3, SDAD1, SDF4, SEC11A, SEC16A, SEC22B, SEC23A, SEC24C, SEC61A1, SEC61A2, SEC63, SEL1L, SELENOI,
SELENON, SENP2, SERPINH1, SESN2, SETD1A, SF3B6, SFT2D3, SFXN2, SFXN3, SFXN4, SGPL1, SGPP1, SHCBP1, SIL1, SLC12A2, SLC12A4, SLC16A1, SLC19A1, SLC1A3, SLC1A5, SLC20A1, SLC25A19, SLC25A24, SLC25A46, SLC27A3,
SLC27A4, SLC2A1, SLC30A6, SLC33A1, SLC35B2, SLC35E1, SLC35F5, SLC39A10, SLC39A14, SLC39A7, SLC4A2, SLC4A7, SLC5A6, SLC6A15, SLC75A1, SLC7A1, SLC7A5, SLC9A6, SLMAP, SMARCAL1, SMIM19, SMOC1, SNAP47, SND1, SNX13,
SOAT1, SORCS2, SPCS2, SPCS3, SPDL1, SPINT2, SPTLC2, SQLE, SRP68, SRPRA, SRPRB, SRSF9, SSR1, SSR3, ST7, STBD1, STEAP3, STIM1, STIM2, STOM, STOML2, STT3A, STT3B, STX17, STX18,
STX4, STX5, STX8, SUCO, SUMF2, SUN1, SUN2, SURF4, SV2A, SYAP1, SYDE1, SYNE1, SYNE2, SYNE3, SYNPO2L, TACC1, TACO1, TAF2, TAOK2, TAOK3, TAP1, TAPT1, TARBP1, TARDBP, TBC1D9B,
TBL2, TCF25, TCTN3, TDRKH, TECR, TEFM, TEX2, TEX264, TFB1M, TFRC, TGFBR1, THEM6, TIMM29, TMC7, TMED10, TMED5, TMED8, TMED9, TMEM106B, TMEM109, TMEM120A, TMEM120B, TMEM126B, TMEM131L, TMEM161A,
TMEM192, TMEM201, TMEM209, TMEM214, TMEM245, TMEM38B, TMEM39A, TMEM87A, TMEM9, TMPO, TMPPE, TMTC2, TMTC3, TMX1, TMX2, TMX3, TOMM22, TOMM70, TOR1A, TOR1AIP1, TOR1AIP2, TP53I11, TPST2, TRABD, TRAK1,
TRAM1, TRPM4, TRPM7, TSPYL1, TSPYL6, TTC13, TTC17, TUBGCP2, TXK, TYMS, UBAC2, UBE2E1, UBE2J1, UBE4B, UBL4A, UBXN4, UBXN8, UGDH, UGGT1, UGGT2, UGT8, URB1, USE1, USP36, UTP20,
UTP25, VAMP7, VAPA, VAPB, VAV2, VEZT, VIRMA, VKORC1, VKORC1L1, VMA12, VRK1, VRK2, VTA1, VTI1B, WDR41, WFS1, WIZ, WWOX, XPO4, XPO5, YIPF3, YIPF4, YIPF5, YKT6, YME1L1,
YTHDC1, ZC3HAV1, ZDHHC13, ZDHHC18, ZDHHC7, ZFYVE27, ZMPSTE24, ZMYM4, ZNF189, ZNF3, ZNF569, ZW10

Study: PMC6126969
